Organism: Homo sapiens
Source: Harmonizome dataset HMDB Metabolites of Enzymes
Set type: metabolite
Association: protein-metabolite associations by manual literature curation
Measurement: association by literature curation

Genes (34):
APOA1 APOA4 APOA5 APOB APOC3 APOE CD36 CEL CES1 CETP CPT1A CPT1B CPT2 DGAT1 DGAT2 LIPA LIPC LIPE LIPF LIPG LPL MGLL MOGAT1 MOGAT2 MOGAT3
MTTP P4HB PLB1 PNLIP PNLIPRP1 PNLIPRP2 PNPLA3 PNPLA4 SLC27A1

Set: TG(22:1(13Z)/20:4(5Z,8Z,11Z,14Z)/22:5(7Z,10Z,13Z,16Z,19Z))
Link: http://www.hmdb.ca/metabolites/HMDB51745
